Organism: Homo sapiens
Source: Harmonizome dataset Reactome Pathways 2014
Set type: pathway

Genes (85):
PSMA6, PSMC2, GRK2, GLI1, GLI2, EVC2, GLI3, PSMC5, DZIP1, SHH, PSMB2, PSMD7, UBB, PSMD12, SPOP, PSMB5, PSMB11, PSMD2, CSNK1A1, PTCH1, IQCE, ARRB2, PSMF1, PSMA4, PSMA3,
PSMA2, PSMB4, PSMB10, ARRB1, PSMB6, SMO, PSME2, SUFU, BOC, RPS27A, RBX1, GPR161, HHIP, PSMD3, PSMC4, PSMC3, PSMC6, PSMB7, PSMD4, KIF3A, PSMD9, PSMD5, PSME4, PSMD8, CDC73,
PSME3, UBC, ULK3, SPOPL, PSMA5, ITCH, UBA52, PSMD1, PSMB1, PSMD13, PSMD6, DHH, CUL3, PSMB3, PSMB9, PSMD14, GAS1, PSMA8, PSMA7, PSMD11, KIF7, PTCH2, CDON, PSMB8, SMURF2,
PSMD10, SMURF1, PSMA1, PSME1, PSMC1, NUMB, DRC4, EFCAB7, EVC, IHH

Gene set: Hedgehog 'on' state
Link: http://www.reactome.org/PathwayBrowser/#/R-HSA-5632684
